Heart-L2-Fibroblast
Homo sapiens, Enrichr library Azimuth 2023

Set type: marker genes of a cell type
Resource: https://azimuth.hubmapconsortium.org/

Genes (9):
- ABCA6 (ATP binding cassette subfamily A member 6)
- ABCA8 (ATP binding cassette subfamily A member 8)
- ABCA9 (ATP binding cassette subfamily A member 9)
- ACSM3 (acyl-CoA synthetase medium chain family member 3)
- APOD (apolipoprotein D)
- CFD (complement factor D)
- KAZN (kazrin, periplakin interacting protein)
- LAMA2 (laminin subunit alpha 2)
- NEGR1 (neuronal growth regulator 1)
